Gene list: MED10
Species: Homo sapiens
Database: Harmonizome dataset Pathway Commons Protein-Protein Interactions
Description: mediator complex subunit 10. MED10 is a component of the Mediator complex, which is a coactivator for DNA-binding factors that activate transcription via RNA polymerase II (Sato et al., 2003 [PubMed 12584197]).[supplied by OMIM, Oct 2008] (NCBI Entrez Gene Database, 84246)
Link: http://www.ncbi.nlm.nih.gov/gene/84246
Set type: interacting protein
Association: protein-protein associations from low-throughput or high-throughput protein-protein interaction data
Measurement: association by data aggregation

Genes (174):
ACIN1, AFF1, AFF4, AHCTF1, AIFM1, ANAPC1, ANAPC2, ANAPC5, APOD, AZGP1, BAG2, CCAR1, CCNC, CCNT1, CCNT2, CCT3, CCT4, CDC23, CDK19, CDK8, CDK9, CHD9, CLU, CMSS1, DCD,
DDB1, DDX20, DDX21, DDX31, DDX39B, DDX3X, DDX50, DDX52, DICER1, DIMT1, DNAJA1, DNALI1, DNM2, EAF1, EAF2, EEF1A1, EIF4A1, ELL, ELL2, ELL3, EPAS1, ERC1, ESR1, ESR2, EXOC4,
FBL, FBXW7, GCN1, GPN3, HAUS7, HCFC1, HDAC6, HERC2, HNF4A, HNRNPF, HNRNPM, HSPA1L, HSPA9, HSPD1, IPO4, KANSL3, KDM4B, KPNA2, KPNA4, LMNA, LUC7L3, MED1, MED11, MED12, MED13,
MED13L, MED14, MED15, MED16, MED17, MED18, MED19, MED20, MED21, MED22, MED23, MED24, MED25, MED26, MED27, MED28, MED29, MED30, MED31, MED4, MED6, MED7, MED8, MED9, MOB4,
MSH6, MYBBP1A, NAP1L1, NOC4L, NOL8, NOLC1, NONO, NOP56, NOP58, NPM1, NUMA1, P3H1, P4HB, PEBP1, PIP, PNN, POLR2A, POLR2B, POLR2C, POLR2D, POLR2E, POLR2F, POLR2G, POLR2H, POLR2I,
POLR2J, POLR2K, POLR2L, PPIG, PRP4K, PRPF19, PTBP1, QKI, RANGAP1, RBM39, RECQL5, RNPS1, RPAP2, RSL1D1, RUVBL1, SMC4, SMN2, SNRPD1, SRSF3, TAF1, TAF10, TAF11, TAF13, TAF15, TAF2,
TAF3, TAF4, TAF4B, TAF5, TAF6, TAF7, TAF8, TAF9, TARDBP, TBP, TCOF1, TMLHE, TMPO, TRIP4, TRMT112, TTN, U2SURP, UBB, UBC, UBR5, UBTF, ZBTB9, ZCCHC10, ZNF281
